Gene set: mecp2
Species: Homo sapiens
Database: Harmonizome dataset GeneRIF Biological Term Annotations
Description: methyl CpG binding protein 2. DNA methylation is the major modification of eukaryotic genomes and plays an essential role in mammalian development. Human proteins MECP2, MBD1, MBD2, MBD3, and MBD4 comprise a family of nuclear proteins related by the presence in each of a methyl-CpG binding domain (MBD). Each of these proteins, with the exception of MBD3, is capable of binding specifically to methylated DNA. MECP2, MBD1 and MBD2 can also repress transcription from methylated gene promoters. In contrast to other MBD family members, MECP2 is X-linked and subject to X inactivation. MECP2 is dispensible in stem cells, but is essential for embryonic development. MECP2 gene mutations are the cause of most cases of Rett syndrome, a progressive neurologic developmental disorder and one of the most common causes of mental retardation in females. [provided by RefSeq, Jul 2009] (NCBI Entrez Gene Database, 4204)
Set type: biological term
Association: gene-biological term associations from literature-supported statements describing functions of genes
Measurement: association by literature curation

Genes (50):
PGR, ATRX, BLOC1S6, NES, IRAK1, ID1, DLX5, CDKL5, HDAC1, HIPK2, ESR1, LBR, MAPK14, EGR2, NFKB1, RCOR1, DNMT1, SLC25A4, MAPK1, ID4, MIR432, HMGN1, IGFBP3, ID2, FXYD1,
HLCS, MAPK3, MBD1, DTNBP1, YY1, TP53, NTRK2, MIR483, MYCN, MECP2, SPI1, ID3, MEF2C, CHUK, GABRB3, MBD2, RNF4, SIN3A, MGMT, TUBA1B, BCL2L11, VEGFA, DLX6, BDNF, MIR511
